Organism: Dictyostelium discoideum
Source: Gene Ontology annotations
Aspect: molecular function
Evidence codes: IEA electronic annotation

Genes annotated directly: enables, IEA (14):
- gpaE (G-protein subunit alpha 5)
- gpaB (G-protein subunit alpha 2)
- gpaA (G-protein subunit alpha 1)
- gpaH (G-protein subunit alpha 8)
- gpaD (G-protein subunit alpha 4)
- gpaI (G-protein subunit alpha 9)
- gpaG (G-protein subunit alpha 7)
- spnA (protein serine/threonine phosphatase)
- gpaJ (G-protein subunit alpha 10)
- gpaL (G-protein subunit alpha 12)
- gpaK (G-protein subunit alpha 11)
- gpaC (G-protein subunit alpha 3)
- gpaF (G-protein subunit alpha 6)
- gbqA (G-protein alpha subunit family protein)

Further genes annotated to more specific terms (221):
arfA, arfrp1, arl1, arl2, arl5, arl8, arrA, arrB, arrC, arrD, arrE, arrF, arrH, arrJ, arrK, arrL, bms1l, cinC, comB, cpras1, cpras2, DDB_G0268758, DDB_G0268824, DDB_G0268990, DDB_G0270386,
DDB_G0270744, DDB_G0270932, DDB_G0271248, DDB_G0271844, DDB_G0271904, DDB_G0274301, DDB_G0275751, DDB_G0276007, DDB_G0276121, DDB_G0276227, DDB_G0276985, DDB_G0277329, DDB_G0278119, DDB_G0278443, DDB_G0279259, DDB_G0279451, DDB_G0279823, DDB_G0280289, DDB_G0280437, DDB_G0281603, DDB_G0281639, DDB_G0281889, DDB_G0282233, DDB_G0282605, DDB_G0282647,
DDB_G0282653, DDB_G0283773, DDB_G0284527, DDB_G0285487, DDB_G0286513, DDB_G0286641, DDB_G0287061, DDB_G0287207, DDB_G0287331, DDB_G0288609, DDB_G0289317, DDB_G0290827, DDB_G0292332, DDB_G0292334, DDB_G0292626, DDB_G0293786, DDB_G0294292, DDB_G0294569, DDB_G0294571, DDB_G0294577, DDB_G0294583, dlpA, dlpB, dlpC, dymA,
dymB, efaAI, efaAII, efbA, eftud1, eftud2, eif2G, eIF5b, elp, eRF3, fszA, fszB, gbpC, gemA, gfm1, gfm2, gnl1, gnl3, gtpA, gtpbp1, gtpbp3, gtpbp5, guf1, HBS1, mpgA,
nog1, pats1, pde3, purA, rab11A, rab11B, rab11C, rab14, rab18, rab1A, rab1B, rab1C, rab1D, rab1E, rab21, rab24, rab2A, rab2B, rab32A, rab32B, rab32C, rab32D, rab4, rab5A, rab5B,
rab6, rab7A, rab7B, rab8A, rab8B, rabA, rabC, rabF1-1, rabF1-2, rabG1, rabG2, rabH, rabJ, rabK1, rabK2, rabK3, rabL, rabM, rabN1, rabN2, rabO, rabP, rabQ, rabR, rabS,
rabT1, rabT2, rabU, rabV, rabW, rabX, rabY, rabZ, rac1A, rac1B, rac1C, racA, racB, racC, racD, racE, racF1, racF2, racG, racH, racI, racJ, racL, racM, racN,
racO, racP, racQ, ragA, ragC, ranA, ranB, rapA, rapB, rapC, rasB, rasC, rasD, rasG, rasS, rasU, rasV, rasW, rasX, rasY, rasZ, rheb, rsmA, rsmB, rsmC,
rsmD, rsmE-1, rsmE-2, rsmF, rsmG, rsmH, rsmJ, rsmK, rsmM, rsmN, sarA, sarB, scsB, spg1, srp54, srpR, srpRB, tubA, tubB, tubC, tufM

GO term: guanyl nucleotide binding
Binding to a guanyl nucleotide, consisting of guanosine esterified with (ortho)phosphate.
Identifier: GO:0019001
Parent terms: is a purine nucleotide binding
Child terms with annotated genes: guanyl ribonucleotide binding (223)
